Gene list: KDELR3
Species: Homo sapiens
Database: Harmonizome dataset Pathway Commons Protein-Protein Interactions
Description: KDEL (Lys-Asp-Glu-Leu) endoplasmic reticulum protein retention receptor 3. This gene encodes a member of the KDEL endoplasmic reticulum protein retention receptor family. Retention of resident soluble proteins in the lumen of the endoplasmic reticulum (ER) is achieved in both yeast and animal cells by their continual retrieval from the cis-Golgi, or a pre-Golgi compartment. Sorting of these proteins is dependent on a C-terminal tetrapeptide signal, usually lys-asp-glu-leu (KDEL) in animal cells, and his-asp-glu-leu (HDEL) in S. cerevisiae. This process is mediated by a receptor that recognizes, and binds the tetrapeptide-containing protein, and returns it to the ER. In yeast, the sorting receptor encoded by a single gene, ERD2, is a seven-transmembrane protein. Unlike yeast, several human homologs of the ERD2 gene, constituting the KDEL receptor gene family, have been described. KDELR3 was the third member of the family to be identified. Alternate splicing results in multiple transcript variants. [provided by RefSeq, Jul 2013] (NCBI Entrez Gene Database, 11015)
Link: http://www.ncbi.nlm.nih.gov/gene/11015
Set type: interacting protein
Association: protein-protein associations from low-throughput or high-throughput protein-protein interaction data
Measurement: association by data aggregation

Genes (1):
UBC
